Organism: Mus musculus
Source: Alliance of Genome Resources disease annotations
Evidence codes: IEA electronic annotation

Associated genes (1):
- Nhlrc1 (NHL repeat containing 1): implicated via orthology, IEA based on NHLRC1 (Hsa)

Disease: Lafora disease 2
A Lafora disease that has material basis in homozygous or compound heterozygous mutation in the NHLRC1 gene, which encodes malin, on chromosome 6p22.
Identifier: DOID:0061211
Synonyms: EPM2B; MELF2; myoclonic epilepsy of Lafora 2; progressive myoclonic epilepsy 2B
Parent terms: is a Lafora disease
